Organism: Mus musculus
Source: MSigDB 2026.2.Mm, Mammalian Phenotype Ontology

Members (17):
- Map3k14 (mitogen-activated protein kinase kinase kinase 14)
- Plcd1 (phospholipase C, delta 1)
- Lta (lymphotoxin A)
- Cebpb (CCAAT/enhancer binding protein beta)
- Ltb (lymphotoxin B)
- Prkch (protein kinase C, eta)
- Il6st (interleukin 6 signal transducer)
- Il7 (interleukin 7)
- Top3b (topoisomerase (DNA) III beta)
- Nfkb2 (nuclear factor of kappa light polypeptide gene enhancer in B cells 2, p49/p100)
- Cxcr5 (C-X-C motif chemokine receptor 5)
- Tox (thymocyte selection-associated high mobility group box)
- Tnf (tumor necrosis factor)
- Runx1 (runt related transcription factor 1)
- Ikzf1 (IKAROS family zinc finger 1)
- Ctnnb1 (catenin beta 1)
- Cxcl13 (C-X-C motif chemokine ligand 13)

Gene set: MP_ABNORMAL_AXILLARY_LYMPH_NODE_MORPHOLOGY
any structural anomaly of the lymph nodes located around the axillary vein that receive lymphatic drainage from the upper or forelimb, scapular region and pectoral region
Exact source: MP:0002340
